GO term: protein decrotonylase activity
Species: Homo sapiens
Database: Gene Ontology annotations
Description: Catalysis of the reaction: H2O + N6-(2E)-butenoyl-L-lysyl-[protein] = (2E)-2-butenoate + L-lysyl-[protein].
Identifier: GO:0160008
Parent terms: is a hydrolase activity, acting on carbon-nitrogen (but not peptide) bonds, in linear amides
Child terms with annotated genes: histone decrotonylase activity (5)
Aspect: molecular function
Evidence codes: EXP inferred from experiment; IDA direct assay; IEA electronic annotation

Genes annotated directly (4):
- HDAC1 (histone deacetylase 1): enables, EXP PMID:28497810; IEA
- HDAC2 (histone deacetylase 2): enables, EXP PMID:28497810; IEA
- HDAC3 (histone deacetylase 3): enables, EXP PMID:28497810; IDA (has input MAPRE1) PMID:34608293; IEA
- HDAC8 (histone deacetylase 8): enables, EXP PMID:28497810; IEA

Further genes annotated to more specific terms (1):
SIRT1
